lower dorsal perifornical nucleus
Mus musculus, Enrichr library Allen Brain Atlas

Set type: genes expressed above or below the brain average in a brain structure
Resource: http://www.brain-map.org/

Up-regulated or higher (301):
Ndrg2, Faim, Phospho2, Nt5dc1, Des, Epo, Trhr, Magel2, Gtf2h2, Mmrn1, Arhgap36, Deptor, Rps7, Tmem150b, Amhr2, Galr1, Morn1, Vat1, Adamts18, C16ORF52, Vat1l, Dync2h1, Taok2, Cdhr2, Eif3m,
Usp11, Cd99l2, Galns, Gps1, Il27ra, Txndc5, Gnai2, Tlr9, Itih3, Ascl2, Nags, C9ORF152, Ets2, Eef2kmt, Cbln1, Dgka, Tmem183a, Abcc9, Atp13a4, Rps21, Il36a, Fbxw10, Lin9, Noc4l, Gask1a,
Dnajb4, Adra2a, Kcnv2, Tmbim6, Tent5a, Adcyap1, Rab27b, Rrp7a, Rps15, N4bp1, Fam53a, Hap1, Daam1, Pigl, Edn3, Ccl24, Ube2q2, Ripk3, Cmas, Rexo2, Top3a, Doc2b, Qrfp, S100pbp, Coq8b,
Smurf1, Rbm27, C5ORF42, Ddx39b, Spint2, Idh1, Gal, Tro, Efna2, Mesd, Gemin4, Ctdspl2, Tac2, Gpc3, Otp, UGT1A4, Hsd17b13, Gpr85, Faim2, Kazn, Sst, Gstz1, Rpf2, Ssr4, Gpr62,
Gabrg1, Ddx55, Armc9, Stard3nl, C4ORF33, Pmch, Itgb6, Sall3, Fbxo17, KIAA0895, Pcyox1, Arl10, Exosc7, Hcrt, Actbl2, Hc, Lair1, Cbx5, Lrrc45, Epm2aip1, Esyt3, Fkbp6, Mlc1, Pcsk1, Ap4m1,
Cep295nl, P3h3, Psmg1, Trh, Nmrk1, Wfdc5, Sema4f, C22ORF23, Fbxo10, Calb2, Calcr, Exoc7, Prpsap2, Peg10, Grb10, Zbtb5, Pkd1l1, N4bp2l1, Xpc, Ndn, Fxyd6, Fah, Daxx, Oxt, Angel2,
Kcnip1, Vars1, ZNF267, Fgl1, Nol3, Rdh12, Parp8, Tex22, Zan, Arvcf, Nkain2, Golga5, Ormdl3, Bbc3, Cnot6l, Ralb, Gpr50, Ssr1, Ecel1, Lgals2, Thsd1, Pex3, Yipf5, Rpl3l, Pdia6,
Oprm1, Cd8b1, Map3k15, Igf2, Lin28b, Tubal3, Tubg2, Adgrg6, Asb4, ZNF519, Adcyap1r1, Rev3l, Nova1, Tmed4, Itih1, Nucb2, Chrm5, Ndufa12, Nit2, Itga10, Tppp3, Gsta3, Ltf, Aspdh, Nsun2,
Grhl2, C12ORF10, Rhbdd2, Marco, Rd3, Rtl3, Ccn4, Bmper, Wee2, Cdh4, Ap2s1, Hoxa10, Chaf1a, Rxfp3, Armc2, Rasgrf2, Spon2, Rab27a, Ctxn2, Isl1, Pnma8b, Gpx3, Atxn1, Mtif2, Zfp112,
Pik3ip1, Nfkb2, Hnrnpd, Ngb, Rfc5, LOC728392, Ece2, Aamp, Podxl2, Pcsk1n, Arl6, Baiap3, Nsfl1c, Npy2r, C15ORF26, Tmem190, Gabrp, Gpr17, Slc1a4, Pctp, Gramd1a, Tacr3, Uck2, Mpo, Mbl2,
Atoh1, Kmt5c, Ssh3, Tfcp2, Smpd2, Sh3kbp1, Cdkn2c, Nnat, Wsb1, Donson, Dapk2, Dync2li1, Tfap2b, Hdac7, Nipal4, Colec11, Tnfsf14, Tead2, Erp29, SLC22A24, Cnot10, Alk, Gpr149, Gabrq, Retn,
Fezf1, Poldip3, Ldoc1, Klhl25, Ucp1, Kiss1r, Nr5a1, Col2a1, Zhx1, Galnt1, KIAA0930, Blcap, KIAA1024L, Pafah1b2, Cog2, Ring1, Mttp, Vps11, Get1, Brd1, Krt34, Nenf, Tox4, Coq7, Tbc1d10c,
Rrp12

Down-regulated or lower (300):
Sstr5, Pabir2, Bmpr1b, Acox3, Pih1d1, Ptk7, Ogfrl1, Tlk2, Rabgap1, Prrg2, Dhx38, Jak1, C3ORF18, Kif27, Wdr64, Cenpo, Exoc2, Otop1, Kyat3, Rgs6, Trim16, Tmed5, Edem3, Gramd2a, Kif1c,
Col4a5, Far2, Ppargc1b, Lrrtm3, Clec5a, Gipr, C10ORF128, Pawr, Tmem238, Slc25a46, Cstf1, Ccne1, Rpia, Ube2g1, Acat2, Mpped2, Rps6ka3, Krt16, Ddx49, Krt35, Gab2, Gpkow, Slc38a5, Amn1, Ccdc126,
Tfdp2, Ndufc1, Nif3l1, Tg, Ttc9, Zc3h12c, Ankrd12, Sctr, Pigm, Coq8a, Acbd5, Prps2, Hoxd8, Jmjd4, C4ORF36, Ndufaf4, Rc3h1, Mix23, Slc37a4, Glt1d1, Cyp2u1, Egr2, Nt5c2, Bap1, Arv1,
Fbxo27, Or1j1, Cfap251, Dusp12, Skp2, Or51s1, Nox1, Otc, Nploc4, Shox2, Qtman, Treml1, Tomm22, Kpna2, S100a3, CCL3L3, Orc2, Gnal, Nt5c1a, Hsd17b1, Dexi, KIAA1614, Bcor, Man2a1, Zscan30,
Taf1b, Lrrc23, Ybx2, Scnn1a, Cep57, Eaf1, Golt1a, Lrig2, Gfral, Mfap3l, Pofut4, Ints5, Fut9, Rab11fip5, Map1lc3a, Rhobtb1, Fgd3, Styxl2, Mlf1, Mex3c, Tbp, Stk24, Atrip, Dppa2, Sh3pxd2a,
Irf4, Btbd2, Spice1, Fam72a, Ptcd3, ZNF384, Wdr44, Adamts20, Nfatc4, Klf8, Gab3, Asb11, Ube2u, Msl1, Fbxw7, Cdkl4, LOC100652824, St3gal6, Gpr18, Kcnd1, Coq3, Rpain, Pex26, Zmym1, Ambn,
Pcgf3, Kdm4c, ZNF438, Tas2r138, Slc6a8, Tns4, Cklf, Shisal2b, Nol10, C12ORF73, Pkp4, Yeats4, Sucnr1, Mccc1, Ift46, Scn8a, Lrguk, Abhd6, F7, Dnaaf10, Gmppb, Fbxl15, Tmed6, Kcnn1, Bms1,
C12ORF42, Poll, Cflar, Kcns2, Mfrp, Tmtc2, Ppp1r3d, Abca6, Tpcn1, Isg20l2, C8ORF59, Plekhg5, Fxyd3, Gpr158, Lsm14b, Marchf9, Txlna, Pde7a, Rft1, Slc7a6os, Slc25a40, Kcnk6, Ppfibp2, Etfb, Gimap1-gimap5,
Vps36, Wtap, Zfp212, Ccno, Glt8d2, Man1c1, Tmem154, Ptchd3, Pcgf5, Snx17, Lrp4, Kcnmb2, Kif9, Soat1, ZNF317, Gxylt2, Rnaseh1, Fam171a2, Stk10, Capn1, Med26, Clrn1, Dhrs4, Lsr, Myh13,
Ccl25, Mtfp1, Apol8, Ccr9, Zkscan3, Cops9, Arid5a, Selenoi, Or2c1, Rabep1, Ca5b, Polr2g, Khdc4, Gzma, Mxd1, Ccna1, Ddx28, Gpr151, Slc37a2, Egln3, Tspyl5, Mesp1, Ptpre, Prkd2, Pkn3,
Wrn, Angptl4, Bdkrb2, Atg12, Mageb18, Nr2c2ap, Zfp770, C17ORF97, Rad52, Trp53inp2, Greb1, Hoxd1, Tmem132c, Pgbd1, Nudt22, Pcdha6, Fut7, Xtbd1, Pno1, Cep295, Mrps2, Btbd10, Hoxa6, Zfp592, Il5,
Nlrp2, Patj, Atp6v0a1, Cfl2, Col4a6, Gpr4, Ccdc91, Rapgef2, Zc3hav1l, Sack1h, Acot1, Pigo, Hoxc4, KIAA1522, Nedd1, Helq, SLC35E2B, Paip1, Gtsf1l, Saxo2, Slc35c1, Ephx4, Rtp2, C3, Cldn14
